# MP_ABNORMAL_SUSCEPTIBILITY_TO_POXVIRIDAE_INFECTION

Organism: Mus musculus
Source: MSigDB 2026.2.Mm, Mammalian Phenotype Ontology

any anomaly in the likelihood that an organism will develop ill effects from infection with a single strand DNA virus that replicate entirely in the cytoplasm or from components of or toxins produced by a virus from this Family

Members (17):
- Agbl4 (ATP/GTP binding protein-like 4)
- Agbl5 (ATP/GTP binding protein-like 5)
- Aim2 (absent in melanoma 2)
- Cd59a (CD59a antigen)
- Cgas (cyclic GMP-AMP synthase)
- Ifnar1 (interferon (alpha and beta) receptor 1)
- Ifnb1 (interferon beta 1, fibroblast)
- Ifngr1 (interferon gamma receptor 1)
- Il15 (interleukin 15)
- Il6 (interleukin 6)
- Irf1 (interferon regulatory factor 1)
- Lta (lymphotoxin A)
- Pik3cg (phosphatidylinositol-4,5-bisphosphate 3-kinase catalytic subunit gamma)
- Ticam1 (TIR domain containing adaptor molecule 1)
- Tlr4 (toll-like receptor 4)
- Tnf (tumor necrosis factor)
- Zcchc3 (zinc finger, CCHC domain containing 3)

Exact source: MP:0020927
